Organism: Drosophila melanogaster
Source: ChIP-Atlas target genes
Method: ChIP-seq peaks within 1 kb of the transcription start site, averaged over public experiments; at most 1,000 genes are listed

Genes ranked by mean peak score (563):
ORY, dikar, Pp1-Y1, CG43711, Hsp70Ba, TM4SF, CG11629, D19B, CG43293, CG42724, CG10286, CG12581, Obp99b, Ubi-p63E, CG10492, sgll, CG2993, velo, emc, Sbds, Tlk, Rala, Ppa, rib, CG11360,
D19A, CG7386, alpha-Man-IIb, His2B:CG33868, His2A:CG33865, His2A:CG33862, His2A:CG33850, His2A:CG33847, His2A:CG33844, His2A:CG33841, His2A:CG33838, His2A:CG33835, His2A:CG33832, stw, Ste12DOR, Dlg5, CG4970, CG13896, CG7900, HmgD, mub, CG5757, CG5098, Hsp70Bc, CG31928,
galectin, ec, Teh1, His2B:CG33904, His2B:CG33898, His2B:CG33896, His2B:CG33894, His2B:CG33892, His2B:CG33890, cnc, tsh, Spn28Db, unc-5, nero, His2B:CG33910, His2B:CG33902, His2B:CG17949, His2A:CG33829, His2A:CG33826, His2A:CG33823, His2A:CG33820, His2A:CG33817, His2A:CG33814, His2A:CG33808, His2A:CG31618,
CG1910, Muc30E, Vha68-2, nemy, CG13912, Fbl6, CG31075, CG10177, KP78b, KP78a, CG8306, qkr54B, Tes, Oseg5, CG43844, tun, Wdr62, CG8249, apt, Ssdp, CG7985, mld, His2B:CG33882, MtnA, His2B:CG33908,
His2B:CG33906, His2B:CG33900, His2B:CG33888, His2B:CG33886, His2B:CG33884, His2B:CG33880, His2B:CG33878, His2B:CG33870, CG8500, Reg-2, Tsp, Tpst, Ssl1, Pino, Chro, CG46311, upSET, Sirt1, Pcd, Nprl3, DnaJ-H, CG34296, skd, Atpalpha, robo2,
His2B:CG33876, His2B:CG33874, His2B:CG33872, kek1, CG6154, CG42810, Ald1, Fit1, CG14995, capt, Tango14, CG6040, pum, CG10011, dco, CG33465, cpo, chn, Sema5c, Ptx1, MCU, sp3, CG34054, CG13306, mtd,
Strica, CG3358, dpr2, ap, Maf1, CG11899, dpa, didum, gro, retn, lobo, Vsx1, CG32301, CG13689, vir-1, ro, T48, CG32816, Galphai, Dpit47, Adf1, Sar1, Ntan1, Eip78C, CG1607,
step, ss, dati, Zip71B, CG9932, CG7408, Aldh, pyd, Ptp99A, Diap1, Tmem131, ATPCL, SMC1, Hsp68, Nup44A, Hsp70Bbb, CG31223, Adss, ACC, zip, uzip, p23, nxf4, mRpL13, Pomp,
CG9304, CG33299, CG32195, CG11961, CG10602, RpL24, CG13117, zf30C, nej, CG6163, baf, Hnf4, Gdi, Cka, for, dap, Cyp309a1, CG10126, tou, rost, CG18810, bab2, Pxn, opa, RpL37-1,
Mtpalpha, CG9380, CG2201, CG15531, CG14692, pnt, Roc2, JTBR, CG42676, CG4174, CG13380, Buffy, lace, blow, Psc, His2A:CG33859, His2A:CG33856, His2A:CG33853, Gpdh1, CG11815, acs, sick, flfl, CG7991, CG1142,
Fmo-2, Dup99B, CG42662, Rcc1, Exn, scramb1, jdp, grn, chif, Vsx2, RpS10a, Np, Eh, CG6785, CG6770, CG42674, CG31279, Fntb, HisT, RabGGTa, CG11608, Abl, UQCR-Q, Rho1, Lamp1,
drn, CG14762, Best1, tral, sti, RpS28a, Mgat2, Axn, nolo, CG9338, lbk, Xe7, Gycalpha99B, CG7582, CG17544, CG10731, Atg17, Pen, Dci, CG4269, CG14642, Ae2, spir, Rac2, Gnmt,
Gdh, shn, pico, nrv2, mthl10, fra, bark, Vm32E, Nup205, Npc2b, NAT1, Mpcp2, Gpo1, Cnx99A, CheB93b, CG4390, CG43246, CG33453, CG33177, CG32984, CG17698, CG14657, CG12502, CG10660, Ugt316A1,
Tre1, Sfxn2, Rh5, Hsp70Ab, Hsp70Aa, pita, cv-2, PAN3, CG9988, Mnr, CG32486, CG31729, CG3036, pyr, ps, Sap-r, RpS26, Had2, CG6424, CG46315, Atox1, Sox14, Pax, CG42663, CG33170,
CG33169, CG14767, CG13085, CG12290, Alp12, tws, fng, Efa6, CG4565, CG18549, sktl, sgl, pzg, px, p24-2, ftz-f1, Unc-115b, Snp, Rca1, Gnf1, Fer2LCH, Fer1HCH, CG6299, CG42680, CG32939,
CG32196, CG31145, CG2246, CG18542, CG13501, CG12974, CG11362, Actn3, Tl, CG6791, CG33229, spin, Vha55, Snx3, Snoo, Pepck1, CG7231, CG45087, udd, pdgy, Rsbp15, CG4860, CG44085, CG42329, CG12104,
ssp3, Su(z)2, CG6700, CDase, Vha16-1, SLC5A11, CG8419, trh, tapas, pinta, lbe, Tpi, SoxN, RhoGAP93B, Obp56b, Myd88, CG6638, CG4822, CG43078, CG42524, CG12617, AOX3, vg, mRpS6, cv,
Traf4, Non2, Mrtf, Cip4, Asator, vkg, nkd, bchs, Jra, Gr5a, EDTP, BNIP3, GEFmeso, CG10376, CG10343, mor, cib, Sin3A, Hel89B, CG9331, Amph, Sgt, Fkbp14, Ets21C, CG3764,
CG18545, CG13124, BicD, wit, tant, pdm3, nvy, fz2, ago, Svil, Nepl20, Nepl19, Jon65Ai, Dfd, CHKov1, CG7785, bon, bcd, Smg5, Sf3b3, Rad51D, LanA, CG8046, CG44836, pes,
ebd1, RanBPM, DPCoAC, CG5180, COX7AL2, CG33307, CG13334, yin, tna, pst, mtgo, Ste:CG33247, Ste:CG33243, Ste:CG33239, Ste:CG33237, Ste:CG33236, Sec63, NimC4, CG9436, CG9003, CG4629, CG34228, CG2930, sli, dnt,
peg, loco, drpr, CG7110, CG13901, CG13887, CG10859, sr, spz, jagn, aralar1, alien, Try29F, QIL1, ACOX1, CG34345, CG18661, CG14275, Act5C, neur, Socs36E, Lac, Tbc1d8-9, CG32436, CG17681,
C1GalTA, ash2, RfC38, CG4751, lig, RpS19b, Mekk1, CG6966, CG5854, shv, crq, aop, VhaAC45, RpL23A, Fur1, Gnptab, CG15399, CG13707, zfh1, twin, cav, DIP-epsilon, CG15279, CG13982, lectin-22C,
Su(dx), Mhcl, GstE13, CG5004, mtSSB, Sesn, Rbfox1, CG7509, CG46429, Trpm, SERCA, brat, pnut

Factor: BRWD3
